Organism: Rattus norvegicus
Source: miEAA, miRBase Cluster precursor

microRNAs (2):
rno-mir-9b-1, rno-mir-9a-1

microRNA set: chr2 187582790 187582887
